Organism: Homo sapiens
Source: Harmonizome dataset HPO Gene-Disease Associations
Set type: phenotype
Association: gene-phenotype associations by mapping disease genes to disease phenotypes
Measurement: association by data aggregation

Genes (14):
- APC (APC regulator of Wnt signaling pathway)
- CDKN2A (cyclin dependent kinase inhibitor 2A)
- CHEK2 (checkpoint kinase 2)
- ERBB2 (erb-b2 receptor tyrosine kinase 2)
- MLH1 (mutL homolog 1)
- MSH2 (mutS homolog 2)
- MSH6 (mutS homolog 6)
- NBN (nibrin)
- NF1 (neurofibromin 1)
- NF2 (NF2, moesin-ezrin-radixin like (MERLIN) tumor suppressor)
- PMS2 (PMS1 homolog 2, mismatch repair system component)
- PTCH1 (patched 1)
- TSC1 (TSC complex subunit 1)
- TSC2 (TSC complex subunit 2)

Gene set: glioma
A cell type cancer that has_material_basis_in glial cells and is located_in brain or located_in spine. (Human Disease Ontology, DOID_3070)
Link: http://compbio.charite.de/hpoweb/showterm?id=HP:0009733
